Regulator (lncRNA or gene): HIX003209
Species: Homo sapiens
Database: LncTarD

Positively regulated targets (2):
- TLR2 (toll like receptor 2): Rheumatoid arthritis, ceRNA(miR-6089), cell proliferation(+);cell viability(+);TLR4/NF-kB signaling pathway(+); PMID 31620132
- TLR4 (toll like receptor 4): Rheumatoid arthritis, cell proliferation(+);cell viability(+);TLR4/NF-kB signaling pathway(+); PMID 31620132
